# cohesin loader activity

Organism: Sus scrofa
Source: Gene Ontology annotations
Aspect: molecular function
Evidence codes: IBA biological aspect of ancestor; IEA electronic annotation

Facilitating a conformational change to load a cohesin complex around sister chromatids.

Genes annotated directly (2):
- MAU2 (MAU2 sister chromatid cohesion factor): enables, IBA; IEA
- NIPBL (NIPBL cohesin loading factor): enables, IEA

Identifier: GO:0061775
Synonyms: cohesin loading activity
Parent terms: is a catalytic activity, acting on DNA
